Assembly of the pre-replicative complex
Homo sapiens, Harmonizome dataset Reactome Pathways 2014

Link: http://www.reactome.org/PathwayBrowser/#/R-HSA-68867
Set type: pathway

Genes (67):
MCM2, PSMA3, PSMB8, MCM7, PSMB2, PSMF1, PSMA6, E2F2, ORC5, MCM3, ORC6, PSMB4, PSME2, PSMC1, PSMD9, PSMA1, PSMB11, CDT1, PSME4, E2F1, MCM5, PSMD1, PSMC2, UBC, PSMD13,
PSMA8, PSMD14, PSMB5, PSMD5, PSMD2, PSMD4, MCM8, ORC4, PSMB10, UBB, PSMD7, PSMD6, PSME3, ORC2, RPS27A, PSMC3, PSMA4, PSMB7, PSME1, PSMA5, PSMA2, PSMD11, PSMC4, PSMB1, PSMC6,
GMNN, E2F3, MCM6, PSMA7, PSMB9, ORC3, PSMD8, CDC6, ORC1, MCM4, PSMB6, PSMD3, UBA52, PSMB3, PSMD12, PSMC5, PSMD10
